Phenotype: increased capillary density
Species: Mus musculus
Database: Mouse Genome Informatics, Mammalian Phenotype annotations of single-gene genotypes
Description: increase in the number of capillaries in a given cross-sectional area of a tissue
Identifier: MP:0020330
Parent terms: is a abnormal capillary density

Genes whose perturbation gives this phenotype (2):
- Plxnd1 (plexin D1): Plxnd1<em1Zho>/Plxnd1<em1Zho> PMID:34791216
- Mb (myoglobin): Mb<tm1Jsc>/Mb<tm1Jsc> PMID:10468637; Mb<em1Shad>/Mb<em1Shad> PMID:33969704
